MRFAP1L1 (Homo sapiens): relations recorded in curated interaction databases

MRFAP1L1 interacts with ABI1 (IntAct/BioGRID) [PMID 23414517]; ABI2 (IntAct/BioGRID) [PMID 25416956, 29892012]; ABI3 (IntAct/BioGRID) [PMID 25416956]; AP1S1 (BioGRID) [PMID 33961781]; ATP12A (BioGRID) [PMID 33961781]; ATXN1 (IntAct) [PMID 32814053]; BMI1 (BioGRID) [PMID 33961781]; BRD8 (BioGRID) [PMID 24981860]; BYSL (IntAct/BioGRID) [PMID 21516116, 25416956, 27107012, 32296183]; C1orf216 (IntAct/BioGRID) [PMID 32296183]; C3orf62 (IntAct/BioGRID) [PMID 21516116, 25416956, 31515488]; CAGE1 (IntAct/BioGRID) [PMID 25416956]; CAMSAP1 (BioGRID) [PMID 33961781]; CAVIN3 (IntAct/BioGRID) [PMID 25416956, 32296183, 33961781]; CCDC138 (BioGRID) [PMID 33961781]; CCHCR1 (BioGRID) [PMID 33961781]; CCP110 (BioGRID) [PMID 33961781]; CDC27 (BioGRID) [PMID 33961781]; CDK2AP1 (IntAct/BioGRID) [PMID 21516116, 25416956, 32296183, 33961781]; CDK2AP2 (IntAct/BioGRID) [PMID 25416956, 32296183]; CENPF (BioGRID) [PMID 33961781]; CENPK (IntAct/BioGRID) [PMID 25416956]; CEP170 (BioGRID) [PMID 33961781]; CEP20 (BioGRID) [PMID 33961781]; CEP44 (IntAct/BioGRID) [PMID 25416956].
MRFAP1L1 interacts with CEP97 (BioGRID) [PMID 33961781]; CHUK (BioGRID) [PMID 33961781]; CNOT7 (BioGRID) [PMID 30217970]; CSPP1 (IntAct/BioGRID) [PMID 25416956]; CTC1 (BioGRID) [PMID 33961781]; DENND5A (BioGRID) [PMID 33961781]; EIF2B2 (IntAct/BioGRID) [PMID 25416956]; EIF4G3 (BioGRID) [PMID 33961781]; ELP3 (BioGRID) [PMID 33961781]; FBXO11 (BioGRID) [PMID 33961781]; GAS8 (IntAct/BioGRID) [PMID 32296183]; GPR50 (BioGRID) [PMID 33961781]; GTF2IRD1 (IntAct/BioGRID) [PMID 32296183]; HARS2 (BioGRID) [PMID 33961781]; HERC2 (BioGRID) [PMID 33961781]; HGS (IntAct/BioGRID) [PMID 25416956, 32296183]; HRAS (IntAct) [PMID 32814053]; HTT (IntAct/BioGRID) [PMID 23275563, 32814053]; IHO1 (IntAct/BioGRID) [PMID 25416956, 27107012]; IK (BioGRID) [PMID 33961781]; IKBKB (BioGRID) [PMID 33961781]; IKBKG (BioGRID) [PMID 33961781]; INTS6L (BioGRID) [PMID 33961781]; IQCB1 (BioGRID) [PMID 33961781]; JUN (BioGRID) [PMID 33961781].
MRFAP1L1 interacts with KIAA0753 (BioGRID) [PMID 33961781]; KIF18B (BioGRID) [PMID 33961781]; KIF1B (IntAct) [PMID 32814053]; KIF2C (BioGRID) [PMID 33961781]; KIF4A (BioGRID) [PMID 33961781]; KLF11 (IntAct) [PMID 32814053]; LMO2 (IntAct/BioGRID) [PMID 25416956]; LNX1 (IntAct/BioGRID) [PMID 25416956, 29892012, 32296183]; LNX2 (IntAct/BioGRID) [PMID 27107012]; LURAP1 (BioGRID) [PMID 33961781]; MAP7 (BioGRID) [PMID 33961781]; MAPK3 (IntAct) [PMID 32814053]; MEOX2 (IntAct/BioGRID) [PMID 25416956]; MLKL (IntAct/BioGRID) [PMID 32707033]; MORF4L1 (IntAct/DIP/BioGRID/HPRD) [PMID 16189514, 16407074, 21516116, 24981860, 25416956, 26186194 and 5 more]; MORF4L2 (IntAct/BioGRID) [PMID 25416956, 28514442, 32296183, 33961781]; MRFAP1 (IntAct/BioGRID) [PMID 25416956, 32296183, 33961781]; MRGBP (BioGRID) [PMID 24981860]; MYO9A (BioGRID) [PMID 33961781]; NPAT (BioGRID) [PMID 33961781]; NSMCE3 (BioGRID) [PMID 33961781]; NTAQ1 (IntAct/BioGRID) [PMID 32296183]; OFD1 (BioGRID) [PMID 33961781]; OLIG2 (IntAct) [PMID 35914814]; PALB2 (BioGRID) [PMID 24981860].
MRFAP1L1 interacts with PDZD11 (BioGRID) [PMID 33961781]; PHF6 (BioGRID) [PMID 33961781]; PIH1D2 (IntAct/BioGRID) [PMID 21516116, 25416956, 32296183]; PIK3R2 (IntAct/BioGRID) [PMID 21516116, 25416956]; PLEKHA5 (BioGRID) [PMID 33961781]; PRPS1 (IntAct) [PMID 32814053]; PSEN2 (IntAct) [PMID 32814053]; PSMA1 (IntAct/BioGRID) [PMID 21516116, 25416956]; PSME1 (BioGRID) [PMID 33961781]; PTPN13 (BioGRID) [PMID 33961781]; RADIL (IntAct/BioGRID) [PMID 25416956]; RDM1 (IntAct/BioGRID) [PMID 25416956]; SCML1 (BioGRID) [PMID 33961781]; SDCBP (IntAct/BioGRID) [PMID 25416956, 32296183]; SFR1 (IntAct/BioGRID) [PMID 25416956]; SMARCE1 (IntAct/BioGRID) [PMID 25416956]; SMU1 (IntAct/BioGRID) [PMID 21516116, 25416956, 32296183, 33961781]; SNAPC1 (BioGRID) [PMID 33961781]; SPAG5 (BioGRID) [PMID 33961781]; SPATS2 (BioGRID) [PMID 33961781]; STEAP3 (BioGRID) [PMID 33961781]; SYCE1 (IntAct/BioGRID) [PMID 25416956]; TCF4 (IntAct/BioGRID) [PMID 25416956]; TEX11 (BioGRID) [PMID 30217970]; TMEM126B (IntAct/BioGRID) [PMID 25416956].
MRFAP1L1 interacts with TNIP2 (BioGRID) [PMID 27609421]; TSNAX (IntAct/BioGRID/HPRD) [PMID 16189514]; TTF2 (BioGRID) [PMID 33961781]; TXN2 (IntAct/BioGRID) [PMID 25416956, 32296183]; UBTD1 (IntAct/BioGRID) [PMID 25416956, 32296183]; WDR26 (BioGRID) [PMID 33961781]; WFS1 (IntAct) [PMID 32814053]; ZC3H3 (BioGRID) [PMID 33961781]; ZDHHC17 (IntAct/BioGRID) [PMID 24705354]; ZNF268 (BioGRID) [PMID 33961781]; ZNF30 (BioGRID) [PMID 33961781]; ZNF337 (BioGRID) [PMID 33961781]; ZNF417 (IntAct/BioGRID) [PMID 32296183]; ZNF445 (BioGRID) [PMID 33961781]; ZNF564 (BioGRID) [PMID 33961781]; ZNF687 (BioGRID) [PMID 33961781]; ZNF709 (BioGRID) [PMID 33961781]; ZNF783 (BioGRID) [PMID 33961781]; ZNF865 (BioGRID) [PMID 33961781].